5-diphosphoinositol pentakisphosphate 1-kinase activity
Aspergillus nidulans FGSC A4, Gene Ontology annotations

Catalysis of the reaction: ATP + 1D-myo-inositol 5-diphosphate pentakisphosphate = ADP + 1D-myo-inositol bisdiphosphate tetrakisphosphate.

Identifier: GO:0033857
Parent terms: is a diphosphoinositol pentakisphosphate kinase activity
Aspect: molecular function
Evidence codes: IBA biological aspect of ancestor; IEA electronic annotation

Genes annotated directly (1):
- ANIA_05797 (inositol polyphosphate kinase VIP1): enables, IBA; IEA
